Organism: Rattus norvegicus
Source: Gene Ontology annotations
Aspect: biological process
Evidence codes: IBA biological aspect of ancestor; IEA electronic annotation; ISO sequence orthology; ISS sequence or structural similarity

Genes annotated directly (4):
- Ptger4 (prostaglandin E receptor 4): involved in, ISS; ISO
- Was (WASP actin nucleation promoting factor): involved in, IEA; ISO
- Fhod1 (formin homology 2 domain containing 1): involved in, IEA; ISO
- Asap3 (ArfGAP with SH3 domain, ankyrin repeat and PH domain 3): involved in, IBA; IEA; ISO

Genes annotated directly: involved in, ISO (6):
- Actg1 (actin, gamma 1)
- Tsc1 (TSC complex subunit 1)
- Synpo (synaptopodin)
- Rac1 (Rac family small GTPase 1)
- Cdc42 (cell division cycle 42)
- Actg1l1 (actin, gamma 1 like 1)

Genes annotated directly: acts upstream of or within, ISO (6):
Pik3r1, Bbs4, Alms1, Ttc8, Pik3r2, Mkks

Further genes annotated to more specific terms (85):
- Itgb1bp1 (integrin subunit beta 1 binding protein 1)
- Arhgef18 (Rho/Rac guanine nucleotide exchange factor 18)
- Smad3 (SMAD family member 3)
- Arhgef10 (Rho guanine nucleotide exchange factor 10)
- Tgfbr1 (transforming growth factor, beta receptor 1)
- Fermt2 (FERM domain containing kindlin 2)
- Tgfb3 (transforming growth factor, beta 3)
- Abl1 (ABL proto-oncogene 1, non-receptor tyrosine kinase)
- Synpo2l (synaptopodin 2-like)
- Ccn2 (cellular communication network factor 2)
- Limk1 (LIM domain kinase 1)
- Carmil1 (capping protein regulator and myosin 1 linker 1)
- Cd47 (Cd47 molecule)
- LOC102551431 (profilin-2-like)
- Mir138-2 (microRNA 138-2)
- S100a10 (S100 calcium binding protein A10)
- Ppfia1 (PPFI scaffold protein A1)
- Rhpn2 (rhophilin, Rho GTPase binding protein 2)
- Rgcc (regulator of cell cycle)
- Epha1 (Eph receptor A1)
- Mtor (mechanistic target of rapamycin kinase)
- Rapgef3 (Rap guanine nucleotide exchange factor 3)
- Fhod3 (formin homology 2 domain containing 3)
- Arap1 (ArfGAP with RhoGAP domain, ankyrin repeat and PH domain 1)
- Coro2b (coronin 2B)
- Tmeff2 (transmembrane protein with EGF-like and two follistatin-like domains 2)
- Tmsb15b2 (thymosin beta 15B2)
- Pxn (paxillin)
- Pfn1 (profilin 1)
- Nrp1 (neuropilin 1)
- Mk1 (Mk1 protein)
- Limch1 (LIM and calponin homology domains 1)
- S1pr1 (sphingosine-1-phosphate receptor 1)
- Tac1 (tachykinin, precursor 1)
- Serpinf2 (serpin family F member 2)
- Wasf2 (WASP family member 2)
- Rhpn1 (rhophilin, Rho GTPase binding protein 1)
- Mir21 (microRNA 21)
- Bag4 (BAG cochaperone 4)
- Prkcq (protein kinase C, theta)
- Nox4 (NADPH oxidase 4)
- Ppp1r9a (protein phosphatase 1, regulatory subunit 9A)
- Myoc (myocilin)
- Sdc4 (syndecan 4)
- Oaz3 (ornithine decarboxylase antizyme 3)
- Inpp5k (inositol polyphosphate-5-phosphatase K)
- Sorbs3 (sorbin and SH3 domain containing 3)
- Lpar1 (lysophosphatidic acid receptor 1)
- Ppm1f (protein phosphatase, Mg2+/Mn2+ dependent, 1F)
- Wnt4 (Wnt family member 4)
- Clasp1 (cytoplasmic linker associated protein 1)
- Tpm1 (tropomyosin 1)
- ENSRNOG00000068258
- Tacstd2 (tumor-associated calcium signal transducer 2)
- Pfn3 (profilin 3)
- Frmd7 (FERM domain containing 7)
- Mir138-1 (microRNA 138-1)
- Pak1 (p21 (RAC1) activated kinase 1)
- Arhgap6 (Rho GTPase activating protein 6)
- Arhgap28 (Rho GTPase activating protein 28)
- Cgnl1 (cingulin-like 1)
- Rhoa (ras homolog family member A)
- Kiss1r (KISS1 receptor)
- Rhoc (ras homolog family member C)
- Apoa1 (apolipoprotein A1)
- Tacr1 (tachykinin receptor 1)
- Dlc1 (DLC1 Rho GTPase activating protein)
- Nf2 (NF2, moesin-ezrin-radixin like (MERLIN) tumor suppressor)
- Arhgef10l (Rho guanine nucleotide exchange factor 10 like)
- Sh3pxd2b (SH3 and PX domains 2B)
- Rock2 (Rho-associated coiled-coil containing protein kinase 2)
- Tesk1 (testis associated actin remodelling kinase 1)
- Pfn2 (profilin 2)
- Tjp1 (tight junction protein 1)
- Ppm1e (protein phosphatase, Mg2+/Mn2+ dependent, 1E)
- Pak2 (p21 (RAC1) activated kinase 2)
- Gpr65 (G-protein coupled receptor 65)
- Clasp2 (cytoplasmic linker associated protein 2)
- Evl (Enah/Vasp-like)
- F11r (F11 receptor)
- Mir20a (microRNA 20a)
- Phldb2 (pleckstrin homology-like domain, family B, member 2)
- Braf (B-Raf proto-oncogene, serine/threonine kinase)
- Pdlim4 (PDZ and LIM domain 4)
- Ccdc88a (coiled-coil and HOOK domain protein 88A)

GO term: regulation of stress fiber assembly
Any process that modulates the frequency, rate or extent of the assembly of a stress fiber, a bundle of microfilaments and other proteins found in fibroblasts.
Identifier: GO:0051492
Synonyms: regulation of stress fibre formation
Parent terms: is a regulation of actin filament bundle assembly; is a regulation of actomyosin structure organization
Regulates: regulates stress fiber assembly
Child terms with annotated genes: positive regulation of stress fiber assembly (60); negative regulation of stress fiber assembly (33)
